Organism: Homo sapiens
Source: Harmonizome dataset DepMap CRISPR Gene Dependency
Set type: cell line
Association: gene-cell line associations by sensitivity of cell line to gene knockdown
Measurement: relative cell proliferation

Genes (750):
ADH1A BEX4 SLC60A2 LONRF2 SLC22A1 ZNF799 OR6C68 TPRX1 DAB2 HTATIP2 TBC1D2B COL10A1 OR52L1 DGKE ARL14EPL TACR2 ADIPOQ OR6N1 BRSK2 TRIM36 MMP16 RRP1B MRGPRX4 MAPK10 OR2A12
C11orf71 TRPC4 OR2M3 APOBEC4 OR4D5 VPS26B PPEF1 H6PD NTRK2 CSF1R HLA-DMB MYL5 CHST10 CTSA SENP5 ENTPD8 DRD2 ORM2 ATP2B4 MAGEA4 NXPH4 OR2W3 XPC SERPINB12 KCNE2
PLEKHG4 OR10A2 RHOXF2B CFAP251 R3HCC1 TMEM237 MFRP PPIB LEP ENTR1 C3AR1 DEFB132 UBE2F SEMA5A SLC39A4 OR8B4 TMTC4 OR8J3 FBXO4 TMEM33 GRIN1 ADCK1 ALOX15B MEP1A KIF25
PKNOX2 ANO9 MOSPD3 DNAI2 WIF1 OR6M1 RABEP1 WNT16 ETV3 MICAL3 PPP1R3B ARHGAP4 RMDN1 PRSS58 HYKK PRKD2 IRX1 MYL12A APOL6 DEFB134 ZNF84 SPMIP7 PALS1 OR2G3 EOLA1
OR2A2 ZCCHC12 SRPK3 ESRP2 SYNGAP1 KLHL1 OR1M1 CAPN11 SKI OR10G8 PTPDC1 OTC S100G EPAS1 TXNDC5 SHPRH DMTN FAM174A RBFOX3 ZNF705B MUC21 ATAD2B LAMB2 SPANXN2 BCAN
VSTM2A RAB3IP TIPE1 CHST14 LAMB4 GAN RAB29 SLC35F5 KIF20B ZDHHC22 DDIT4 DIO3 KCNQ3 OR9A4 ADARB1 TMPRSS2 DENND11 HDGFL1 PPM1L CNNM2 FXR1 FOXF2 CISD1 SPAG9 HBP1
OR51M1 DCAF10 C9orf50 ANKK1 PLPPR3 C12orf43 LYPLA2 FAM161B OR2C3 TACSTD2 RNF115 C8A CYTL1 MAP3K13 KRT23 AGO3 GSTO1 ATAD3C CEP85L NUDCD2 TMEM72 H2BC1 PTPRF HGFAC EFNB3
POLK CELA3A LYSMD4 CAMKV TEAD4 ARMC3 CFAP299 BSG PCDHA13 NME4 TEX261 OR6B3 PLSCR3 ARHGDIB OR2A25 RIPOR2 OR2AP1 IQCB1 IQCE FBXW8 MYO1A ENTPD4 KIRREL2 MAGEB10 ZNF74
PRAMEF14 KCNN2 PSG2 CEACAM4 SMPD1 TMEM74B NEK2 PODXL EPPIN ZNF679 OR9A2 SMAP2 IL15 MAN2A2 ISLR PIP FUCA2 CORT SMAGP CDC14B CSGALNACT2 GALNT3 SLC44A5 IFITM1 SLC18A2
LCA5 OR2AG2 PCDHA6 KRT34 CDC50B SOHLH1 ZNF576 ANXA3 RBKS LUZP1 CD164 SDS VGLL4 SPAG17 RIMKLA GAS7 PRODH CD109 ING5 WFDC10B PCLO GLYATL2 HACL1 TMSB15A GH1
CYP19A1 THSD1 ROM1 CERS3 GPR162 OR5D16 BCL2L12 PHF14 TALDO1 KCNJ16 FHOD3 FLT3LG SOWAHB WNT11 OR5H2 CRYAA ASIC4 KAZN ADAM19 ZNF560 PRR18 PANX2 CD3E CCDC74B GALC
E2F4 IZUMO2 PLVAP ZNF705G CACNA1D TLK1 PHF10 CCR2 ZNF18 CPNE8 USP4 HSD11B2 MICALL2 POLR3GL GNPTG GSK3B CLIP2 GPR148 GAD1 ITPRIPL2 USP6 RNF222 KCTD12 FHIP1B MAP1LC3B2
SH2D7 HGSNAT OR6C4 SAMD15 PHF8 ARHGEF4 ROPN1L GABBR1 COL8A2 IFI16 CBY2 TMEM150A TRPC7 XRRA1 SLC45A4 MXRA8 SLC29A4 CCN5 PTOV1 HS3ST6 OR6Q1 HOXA6 TM4SF1 CYS1 C22orf39
HTR3A DGCR6L CYP26B1 IFI6 PAQR5 OR4A16 KCNK6 DSE RSPH14 MCTP2 OR8U1 GNAI3 CCL16 NOXA1 LRRC73 LRRC15 TACO1 NIPSNAP3A STX12 HSDL1 HNRNPAB HNRNPA3 SFT2D3 EDA KLHL29
SLC12A2 SLC39A6 ABI3 VN1R4 RNF19B CNTRL KCNC3 CSPP1 SFTPA1 BAG4 SLN RBM45 SMIM22 ZNF726 TRIB1 ZNF98 BMAL1 BLID SPATA24 GPRC5D CA9 DNAAF9 FBXO30 MTRFR DDX50
SHISA5 CNRIP1 NLGN1 PHLDB1 OR5A1 FAM222B SLC25A36 RHOXF2 KLHL26 TMEM185A DYM TDRD1 SAMD12 ASCC1 SDK1 MARCHF8 PYGL ARHGAP31 ANKRD31 LRRC24 SLC43A3 GSC2 DDX39A BBS9 BCL2L13
PLA2G4F ENGASE SP8 SLC6A6 PCDHB2 GNPDA2 ANGPTL8 TP53INP1 ZNF839 ZNF44 CLDN7 CLEC12A PPP3R1 OSGEPL1 GRIA4 RABEP2 LRPAP1 ANKRD10 DRC9 HSD3B2 HMBS GPR142 NFKB1 MSANTD2 CLEC18A
BTN2A2 GSX2 UCN BEX3 RECK EOMES NOD1 TOMM40L CDK8 QRFP OR10K2 MPHOSPH8 CTRB2 PKD2L1 CAMK2G SCNN1D CSRP2 OR4F15 PLEKHO2 GID8 PTPN5 TRIM3 CSPG4 OR13D1 OR51I2
MYT1L KY DHRS4L2 KRTAP5-6 MIXL1 NSMAF NFU1 USP17L10 PMS2 PSMB8 C20orf96 ADCY8 SERPINE3 SLC25A48 ADRA2B ATP11A CCL20 GLRX DGAT1 SLC16A1 GSTK1 EVC EPHB2 GALT AHSG
PTP4A2 RIT2 VRK3 NTN1 AKAP13 PNMA5 TAGLN3 ARHGEF9 EBAG9 RND2 HTR7 OR2A5 POLR1D FGF18 PER3 PCDHGA7 PSMD5 CENPB CRABP1 IGF2BP3 RITA1 TSACC TDRD9 GABARAPL2 CHD6
GPR39 CBLN1 GPR45 BMP4 SPATA31F1 TSPAN16 CUL7 CLDN4 PPP1R21 TRIM63 ARAP1 CYREN TOB1 FBXO32 H1-0 RTN4R SENP2 RBL2 KIF27 CARS2 SOX9 OSBPL8 CEP89 IDH3B PRRT1
ENG FKBPL RWDD2B DNASE1L3 CAMKK2 IFFO1 PASK CPVL MACROD2 DUSP4 UNC119B SCYL3 MAP1LC3B PLSCR4 MMADHC FEV SPANXN1 LGR6 DLG4 ARMC9 NEK5 IGF2R JCHAIN PITPNM3 CLCN4
LKAAEAR1 GP1BB PCDHGB3 FAM111A DCAF16 H2BC3 PTGR3 TOP3B KHDC1 RTL9 GPC2 CNPY2 CTXN1 HDAC8 APOA4 YIPF3 PRPS1L1 CEP68 RUFY3 CIB4 SCN5A TNNT3 SI C1orf185 DMBX1
MRPL1 GCNT4 COL3A1 RREB1 AMIGO2 MIA OR1D5 CALR3 CAPN1 GPIHBP1 IQCJ CDK10 ZNF225 ZNF841 C5orf15 HSPB2 DTX3L KHNYN MAP1LC3C ALDH4A1 CFC1 TDRD7 ANKRD54 C22orf42 SOCS5
IFNA7 ZGPAT TMTC1 SERAC1 LTB4R2 PRAMEF2 NEURL2 WNT2B CLCN1 MTMR1 CDK2AP1 ACOT2 SWI5 DRC10 PLXNA4 CCSER1 MRPL44 CPQ MED23 SLC25A18 GNAQ ANXA8 DHX57 PLG MMACHC
DYNC1LI2 ATF7IP2 HERC1 PLA2G12A DNM1 CD300C ADAMTS20 NR1I2 TMT1A TULP3 RENBP ARMCX6 PCDHB10 VIPR2 IFT20 RAB11FIP4 OR4E2 SERPINI1 PKDCC TMEM210 MATN4 APOA1 CC2D1B GOLGA6D PCDH7
CREB1 RAET1L RUNX1 OR1F1 MAP3K7CL ACVR2B KLK1 SHF SAMD14 LOC105375355 NUAK2 SPATC1L RNF152 ADAMTS8 LRRC56 OR2K2 PRDX2 METRN GABRQ ZNF618 CERS5 LRP2BP PCDHGA8 CPXM1 TSGA10
LARP4 DPM1 PBDC1 RHOG SPEF1 MATK WNT9B TRIP4 YY2 ZDHHC11 FRMD1 B3GNT7 MIEF1 SNAP25 TMEM64 KCNT1 ZNF814 SDHAF1 LCA5L RAB15 BGN CYB5A AFAP1 EN2 EIF2AK1
OR2C1 OR6A2 ZMYND8 HBZ NME7 UCN3 C5orf24 IGSF8 MLNR NDUFB2 OR6C74 ADAT1 NANOS1 KRT25 USP45 ZNF683 GGCX WASHC2C CALN1 PINLYP RTBDN CSRP3 EIF5B MFSD2A GPR101
SEPTIN11 CHN1 TOR3A IL17B OR6X1 GRM4 CXCL1 CCDC61 WNT9A TYROBP HSPB8 GNB3 MGAT2 TRIM39 CALCB LYPLAL1 TOR1B PGAM2 AIFM3 ANKRD28 TTC23L PNPLA4 DCAF11 PDHB ABCA4

Set: CORL23
Large Cell Lung Carcinoma cell line (Cancer Dependency Map)
Link: https://depmap.org/portal/cell_line/ACH-000662
